Organism: Mus musculus
Source: MSigDB 2026.2.Mm, Mammalian Phenotype Ontology

Members (18):
- Lbr (lamin B receptor)
- Nin (ninein)
- Acer1 (alkaline ceramidase 1)
- Ttc7 (tetratricopeptide repeat domain 7)
- Kprp (keratinocyte expressed, proline-rich)
- Cyp26b1 (cytochrome P450, family 26, subfamily b, polypeptide 1)
- Krt10 (keratin 10)
- Mapk8 (mitogen-activated protein kinase 8)
- Slc27a4 (solute carrier family 27 (fatty acid transporter), member 4)
- Nipal4 (NIPA-like domain containing 4)
- Flg (filaggrin)
- Pnpla1 (patatin-like phospholipase domain containing 1)
- Dmkn (dermokine)
- Ppara (peroxisome proliferator activated receptor alpha)
- Mapk9 (mitogen-activated protein kinase 9)
- Ube2w (ubiquitin-conjugating enzyme E2W (putative))
- Fbxo11 (F-box protein 11)
- Zfp750 (zinc finger protein 750)

Gene set: MP_ABNORMAL_KERATOHYALIN_GRANULE_MORPHOLOGY
any structural anomaly of the irregularly shaped basophilic granules in the cells of the stratum granulosum of the epidermis that may play a role in keratinization and barrier function
Exact source: MP:0009602
